# ZSCAN10 (zinc finger and SCAN domain containing 10)

Organism: Homo sapiens
Source: ChEA3 tissue library, other lower GI
Content: genes co-expressed with the factor in samples of this tissue

Co-expressed genes (300):
GNAQP1, IGHVII-23-1, TNFSF9, RPL19P21, RPS7P11, FRS3, PRSS29P, CTC-518B2.8, RP11-350D23.4, RP11-471G13.2, CYCSP5, ACTL7B, CTD-2313J17.3, MRPS15P1, SNRPGP2, KRT8P15, PYDC1, EIF1P7, RP11-458F8.3, RPL5P17, RP11-346J10.3, RP5-837O21.2, FRG1FP, CROCCP1, EIF4A2P3,
CTC-454I21.3, DHX9P1, RNF113B, AC002985.3, RP11-804M7.1, CCNG1P1, RPS7P9, TMEM14DP, ARL6IP1P3, XXYAC-YRM2136_A.2, RPSAP33, ABC7-42391500H16.4, GARIN6, IGHV5-78, TAL2, AQP7P4, RP4-633I8.3, YTHDF2P1, KBTBD12, AC079248.1, HSPD1P16, RP11-190G13.4, DSG1, LHFPL4, CTD-2318O12.1,
CTD-2063L20.1, RPL13AP3, TEDDM1, GPR68, GGTLC1, RP4-583P15.14, RP11-567M21.3, MEIOSIN, CPB1, TNFRSF17, OR5G5P, AC005262.4, RP11-288G3.3, FGF22, DYNC1I2P1, ATAD3C, RP4-569D19.5, VPS26AP1, LL0XNC01-221F2.2, RNF133, MTND4LP30, RP11-385J1.3, SYCE2, NPIPB7, RCC2P6,
SH2D3C, RP11-14I17.1, RP1-228H13.2, PIERCE2, MTND1P9, ROBO4, C5orf52, EFCAB5, ANKRD20A8P, ARGFXP1, TCP10L, RP11-570L14.1, MEIS3P1, MGAT4EP, ANKRD62, GP6, ST18, RPL12P35, FOSL1P1, CETP, RP11-496D1.2, CNPY1, GAPDHP62, AC074367.1, NPM1P33,
BHLHE22, CCDC54, RPL10P14, IFITM5, RP11-429P3.2, RP11-578F21.2, HSP90B2P, AC026271.5, RP11-341N2.5, CTD-2319I12.10, NGF, BNIPL, CH17-264B6.3, SLC4A1APP1, MPO, AC069154.4, COLGALT2, RP5-837I24.1, SLC22A25, AGAP14P, SUN3, CCNB3P1, AC006014.7, RP11-346I3.2, DRAXIN,
NOS2P3, RP11-567O18.1, ADAMTSL2, ZNF382, RP11-358L22.2, RPL39P5, RPL5P34, PABIR3, AC083899.1, NAPSA, RP11-12A20.7, MPRIPP1, RP11-788M5.3, MAP4K2, SOWAHD, RP11-613M10.8, UBE2O, RP5-1198O20.5, ACTG1P9, CCL5, REXO1L1P, RP11-401L13.4, RP11-459A10.1, PDE6B, RPL21P5,
GP5, GOLGA8O, OPA3, CTB-159G17.3, SNX29P2, ABCB5, ZNF2, PSORS1C2, ANKRD30BP2, NAP1L4P1, ISCA2P1, AP3B2, ZFHX2, CHRNB4, BRS3, CATSPERG, GFRAL, RP11-624J6.2, LCMT2, LYPD5, CCNDBP1, CTD-2301A4.3, RP11-43P5.1, MTCYBP22, RD3,
RNASE10, CTA-963H5.5, AQP5, RP11-331F4.4, RP11-690G19.4, AC087163.2, AC004953.1, MMP13, PPP1R13B, PSPN, RPL4P3, KCNMB4, DNAAF8, ZNF835, AL353898.1, TBC1D22B, STAG3L3, HMGA1P8, TNR, TTYH1, RP11-190A12.7, SEPTIN7P1, CAPN12, ZDHHC8BP, GSTA9P,
RP11-298I3.5, DSG3, FUT1, CCDC142, HMGB1P10, NANOGNB, SERPINB10, RBFOX3, CROCCP2, POMZP3, M1AP, CASP14, PRXL2C, CCDC149, RP11-382D8.5, RP11-216M21.1, GPER1, RTBDN, RSPH10B, RP11-597G23.1, RP11-111M22.2, ZNF724, RP11-382J24.2, PPP1R1C, BCRP7,
ZIM3, ODAPH, OR1J1, SLC7A14, LAIR1, BPI, SWSAP1, BCAM, PLEKHG7, SLCO1A2, RP11-566K11.2, AC110926.4, FAM216A, CLEC17A, TBC1D3B, FRG1KP, CXorf38, DND1P1, POU3F1, ODAD1, SLC35E4, PCDHGB8P, CH507-42P11.1, TRNAU1AP, C5AR2,
LIN28A, RP11-321N4.5, PORCN, RP13-638C3.6, OPRPN, TMPRSS11BNL, CTA-313A17.3, RPSAP51, RPS26P43, GJD4, TMPRSS3, TUBB1, AUNIP, BNIP3P25, RP11-345J4.5, RP5-859M6.1, DCDC2B, AICDA, XIRP2, MEMO1, SGSM1, DHODH, RP11-255B23.1, CYP3A43, KIN,
MYT1L, ESAM, DHFR2, ZNF821, ACOXL, PSG6, RP11-162O14.1, RP11-162O14.2, USP49, SMAGP, REM2, SLC26A8, INSYN1, FTLP14, RPS11P6, BEST2, RPS6P20, EEF1A1P24, ZNF620, ZNF570, RABL2B, FRG2, BNIP3P28, AC006014.8, UIMC1
